# resistance to chemicals: increased (arsenic(3+))

Organism: Saccharomyces cerevisiae S288C
Source: Saccharomyces Genome Database phenotype annotations

Genes whose perturbation gives this phenotype (2):
- CNB1 (calcineurin regulatory subunit B): null, classical genetics PMID:22745270
- MTQ2 (S-adenosylmethionine-dependent methyltransferase): null, homozygous diploid PMID:21193388

Parent terms: is a resistance to chemicals: increased
